anterior/posterior axis specification
Canis lupus familiaris, Gene Ontology annotations

The establishment, maintenance and elaboration of the anterior/posterior axis. The anterior-posterior axis is defined by a line that runs from the head or mouth of an organism to the tail or opposite end of the organism.

Identifier: GO:0009948
Parent terms: is a axis specification; part of anterior/posterior pattern specification
Child terms with annotated genes: oocyte anterior/posterior axis specification (6); anterior/posterior axis specification, embryo (11); somite rostral/caudal axis specification (2); primitive streak formation (2)
Aspect: biological process
Evidence codes: IBA biological aspect of ancestor; IEA electronic annotation

Genes annotated directly (5):
- CER1 (cerberus 1, DAN family BMP antagonist): involved in, IBA
- DAND5 (DAN domain BMP antagonist family member 5): involved in, IBA
- DDIT3 (DNA damage inducible transcript 3): involved in, IEA
- KRIT1 (KRIT1 ankyrin repeat containing): involved in, IBA
- SIX2 (SIX homeobox 2): involved in, IEA

Genes annotated directly: involved in, IBA; IEA (5):
- CDX1 (caudal type homeobox 1)
- CDX2 (caudal type homeobox 2)
- CDX4 (caudal type homeobox 4)
- LEFTY1 (left-right determination factor 1)
- LOC490387

Further genes annotated to more specific terms (15):
FZD5 LHX1 MESP1 MESP2 NEUROG1 PLD6 PRICKLE1 TASOR TDRD1 TDRD5 TDRD6 TDRD7 TDRKH TIFAB WNT5A
